Organism: Homo sapiens
Source: Gene Ontology annotations
Aspect: biological process
Evidence codes: NAS non-traceable author statement

Genes annotated directly (1):
- FN3K (fructosamine 3 kinase): involved in, NAS PMID:11016445

GO term: fructoselysine metabolic process
The chemical reactions and pathways involving fructoselysine, a fructose molecule containing a lysine group in place of a hydroxyl group.
Identifier: GO:0030393
Synonyms: fructoselysine metabolism
Parent terms: is a carboxylic acid metabolic process; is a fructosamine metabolic process
